cellular response to calcium ion
Candida parapsilosis CDC317, Gene Ontology annotations

Any process that results in a change in state or activity of a cell (in terms of movement, secretion, enzyme production, gene expression, etc.) as a result of a calcium ion stimulus.

Identifier: GO:0071277
Synonyms: cellular response to Ca2+ ion
Parent terms: is a response to calcium ion; is a cellular response to metal ion
Aspect: biological process
Evidence codes: IEA electronic annotation

Genes annotated directly (2):
- CMP1 (calcineurin catalytic subunit A): acts upstream of or within, IEA
- CMK2 (calmodulin-dependent protein kinase): acts upstream of or within, IEA
